GO term: glutaminyl-tRNA aminoacylation
Species: Candida albicans SC5314
Database: Gene Ontology annotations
Description: The process of coupling glutamine to glutaminyl-tRNA, catalyzed by glutaminyl-tRNA synthetase. The glutaminyl-tRNA synthetase is a class-I synthetase. The activated amino acid is transferred to the 2'-OH group of a glutamine-accetping tRNA. The 2'-O-aminoacyl-tRNA will ultimately migrate to the 3' position via transesterification.
Identifier: GO:0006425
Parent terms: is a tRNA aminoacylation for protein translation
Aspect: biological process
Evidence codes: IBA biological aspect of ancestor; IDA direct assay

Genes annotated directly (1):
- GLN4 (glutamine--tRNA ligase): acts upstream of or within, IDA PMID:38402621 | involved in, IBA
